GO term: negative regulation of MAP kinase activity
Species: Bos taurus
Database: Gene Ontology annotations
Description: Any process that stops, prevents, or reduces the frequency, rate or extent of MAP kinase activity.
Identifier: GO:0043407
Synonyms: down regulation of MAPK activity; down-regulation of MAPK activity; downregulation of MAPK activity; negative regulation of mitogen activated protein kinase activity; negative regulation of mitogen-activated protein kinase activity
Parent terms: is a regulation of MAP kinase activity; is a negative regulation of MAPK cascade; is a negative regulation of protein serine/threonine kinase activity
Child terms with annotated genes: negative regulation of JUN kinase activity (2)
Aspect: biological process
Evidence codes: ISS sequence or structural similarity

Genes annotated directly (2):
- STK38 (serine/threonine kinase 38): involved in, ISS
- ADIPOQ (adiponectin, C1Q and collagen domain containing): involved in, ISS

Further genes annotated to more specific terms (2):
- DNAJA1 (DnaJ heat shock protein family (Hsp40) member A1)
- AIDA (axin interactor, dorsalization associated)
